Organism: Homo sapiens
Source: Harmonizome dataset GeneRIF Biological Term Annotations
Set type: biological term
Association: gene-biological term associations from literature-supported statements describing functions of genes
Measurement: association by literature curation

Genes (13):
PSMA5, NUP160, USP8, SENP2, NUP107, USP2, CHMP7, CHMP1B, CHMP1A, COPS5, STAMBP, USP5, CHMP3

Gene set: isopeptidase
